microRNA set: negative regulation of dendrite extension (GO:1903860)
Species: Rattus norvegicus
Database: miEAA, GO Annotations indirect mature

microRNAs (9):
- rno-miR-132-3p
- rno-miR-144-3p
- rno-miR-21-3p
- rno-miR-21-5p
- rno-miR-212-3p
- rno-miR-216a-5p
- rno-miR-26a-5p
- rno-miR-26b-5p
- rno-miR-351-5p
